PMC2840217__F6
Homo sapiens, Harmonizome dataset PFOCR Pathway Figure Associations 2023

Antioxidant and phase II detoxifying enzyme genes in response to MG132 (A), methylmercury (MeHg, B), and cadmium (Cd, C) in MEF cells (Pathway Figure Optical Character Recognition, )

Study: PMC2840217
Link: https://pfocr.wikipathways.org/figures/PMC2840217__F6.html
Set type: pathway

Genes (23):
AIP BATF CAT FOS FOSB GAMT GCK GPT GSS GSTT2 IL4 JUN JUNB JUND KEAP1 MAF MAFF MAFG MAK MAL MET NIN SOD1
